Organism: Homo sapiens
Source: miEAA, GO Annotations indirect mature

microRNAs (17):
- hsa-let-7b-5p
- hsa-miR-1207-5p
- hsa-miR-1228-5p
- hsa-miR-1909-3p
- hsa-miR-25-5p
- hsa-miR-3180
- hsa-miR-3180-3p
- hsa-miR-3196
- hsa-miR-342-5p
- hsa-miR-4763-3p
- hsa-miR-4781-5p
- hsa-miR-486-3p
- hsa-miR-658
- hsa-miR-6721-5p
- hsa-miR-6722-3p
- hsa-miR-6816-5p
- hsa-miR-6823-5p

microRNA set: regulation of cell proliferation involved in heart morphogenesis (GO:2000136)
